PMC7159918-aay6515 Table S1.xlsx-Up-Regulated DEG-Differentially Expressed Genes That Are Up-Regulated In Either GFP Or G13R Overexpressing Cells
Homo sapiens, Enrichr library Rummagene signatures

Study: PMC7159918
Set type: gene sets mined from supplementary tables of open-access papers
Resource: https://rummagene.com/

Labelled up (431):
FOSB, SAA2, IFIT1, ALPP, PRR16, CALCOCO1, MMP24, CLIP3, KLF6, ZCCHC24, SERTAD4, CREB3L4, LSS, BCL6, LMCD1, SNCG, ZFP36L2, JUP, TMEM175, CYP51A1, PRH2, PBXIP1, EFHC1, CXCL14, FRMD5,
MS4A15, PNRC1, LGALS3, SLC25A27, INSIG1, CCL3, MEIS3P1, SDC2, RBP1, MICAL1, THBS3, CAT, TMEM135, RGMA, COL9A2, TNS3, ABCC3, AMOT, PDCD4, CADM3, CRYAB, F2R, CDKN1C, SESN3, DHCR7,
FZD1, ETV6, MARCHF9, APOBEC3F, LOXL4, CEP97, ABTB1, LAMA5, MYO15B, GLI3, ETV1, DUSP5, MVD, ERBB2, SAA1, JUN, UCP2, HDAC5, ARHGEF1, NR0B1, SAV1, ALPG, TP53, BHLHE40, APOBEC3D,
DPYSL2, MTMR11, AKR1C4, PTPN14, SQLE, RDH5, CTSF, BTG2, PTCHD4, KLHL22, SLC5A3, ITM2B, CAMK2D, SLC29A2, CCDC159, PXDN, PLK2, SLC35E2B, KRT17, RASA4, APH1B, CD70, FAM114A1, NME3, COG3,
RABGAP1L, AKR1C3, NDRG4, NCAM1, NREP, CD109, TIMP2, PRB1, ERG28, ZFP36, MIMS2, CCN1, SEPTIN5, IMMP1L, ITGA7, CCL3L3, SLC2A3, PCSK1N, PTP4A3, TMEM107, CA11, KSR1, STARD4, MEIS3P2, TNFSF9,
PRDM1, TP53INP1, HAPLN1, AKR1C2, FADS1, HOXB6, EPHB6, IQSEC2, RGS16, ITGB8, CTDSPL, SEMA6B, KLHL5, CTNNBIP1, EDIL3, PKP2, CCBE1, INAVA, F3, NRSN2, SORT1, FDFT1, RHOB, NRBP2, PHF10,
NKX3-2, SULT1A4, INSIG2, GSN, S100A4, RAB4B, CCL18, HOXB3, PLAC8, KISS1, CCN2, FBXL16, DDIT4, RABAC1, OPTN, ARRB1, IGFBP7, CILK1, MAF, CAV1, SANBR, PHLDA1, LOXL1, SPRY2, SULT1A1,
ADD3, ZFP36L1, ACP6, SMOC1, PLEKHB1, BMP5, SHOC1, TLCD1, PINK1, AAMDC, TGIF1, BTG1, ING4, BCAM, ASS1, GTF2IRD2B, AHNAK2, CERS4, JUNB, TCF4, RBL2, TNNT2, TBC1D8, WIPI1, CPE,
FLNA, CRIP2, SLC67A1, PRB2, SLC27A1, SH3TC2, CCL2, CD180, MMP14, IFIT1B, SULT1A2, GP1BB, TOB1, CAV2, PHF21A, GTF2IRD2, TMSB4X, RTN4R, COL13A1, EFEMP2, HMGCR, SH3BGRL, SYTL1, PRB4, SUSD6,
RC3H2, ACSS2, NFATC4, TSC22D1, SLC4A11, NFKBIZ, S100A6, ZNF641, TUBA1A, ATOSA, GXYLT2, PIM1, FXYD6, OSBPL3, FBXO32, YPEL3, RDH10, SOX4, NIPSNAP1, ALOX5, APOBEC3H, C1QTNF6, COL8A1, SLCO2B1, FXYD6P3,
ZNF608, TM4SF1, HSD17B7, NR4A2, CMTM4, GAS6, SULT1A3, D2HGDH, MACF1, DUSP2, PCMTD1, ANXA4, CAVIN2, DYSF, IER2, SORBS2, TRIB2, DUSP1, JUND, CCL24, XPC, ARHGEF28, SHROOM3, NETO1, DEPP1,
IRF2BPL, CDC42EP2, MYO18A, PHLDB1, SOCS3, IRF9, PARP10, RIGI, HES1, MAGED2, CDKN2B, TIMP3, NICN1, RALGPS2, PRICKLE4, FOS, ABCB9, MTUS1, SLC2A14, SNCB, POLR3GL, TLR4, EPS8L2, ALPI, PGPEP1,
SGK1, BAZ2B, CCL3L1, ACSF2, PCYOX1, C1RL, ARHGEF3, IGFBP5, PAQR4, GM2A, ZDHHC12, LRRN1, DPYSL3, TNS4, TRO, TGFB1I1, CDKN2A, RMI2, ZC3H12A, MXD4, ELAPOR2, SNX10, TNFRSF11B, AREG, PLD1,
TIAM2, SAT1, HMGN5, TNS2, RALGDS, CYBRD1, SREBF2, ARHGAP29, TMSB15A, PIR, CCL26, MSMO1, PTCH1, NPAS2, SCD, TNNC1, PRH1, RHOBTB1, SVIL, PLSCR4, SOX17, BTBD2, LYRM1, MBNL2, PDP1,
LCTL, DUSP10, THBS1, SNX21, EGR1, APOBEC3G, BAIAP3, MAP3K12, ALDH3B1, SLC2A12, MVK, MYORG, RASA4B, RHPN1, MEIS3, LIMS2, CCNG2, ARHGAP28, PLCE1, ARL4C, TMEM53, AKR1C1, MRC2, LBH, UACA,
L1CAM, MRPL30, PIK3IP1, TP53I11, APOBEC3B, TSPAN31, RAB6B, NPC2, TLX2, LRP11, NR4A1, SOX9, CITED2, RFX5, GJB3, BMP4, IER3, GMFG, SSH3, OSBPL10, IL17RC, DDR1, PER1, STAT2, CDC42EP3,
LRP1, NHSL3, SLC12A7, CPLANE1, CLDN4, BTBD19, EDN1, GPR162, CTXN1, ADAMTS10, OLFML3, VWA5B2, SIK1, LZTS2, GRK5, ATF3, YPEL2, FADS2, VMP1, CSDC2, IMPA2, CD9, HNMT, CHMP1B, EGR2,
SLC35E2A, PRB3, PLXNB1, MYOF, PNPLA3, PLCD1
